# SOX13 (SRY-box transcription factor 13) (part 2 of 4)

Organism: Homo sapiens
Source: GTRD 20.06
Method: at least one ChIP-seq meta-cluster of the factor in the promoter, -1000 to +100 bp from the transcription start site

Bound genes, continued:
ENSG00000225292, AC011450.1, SFPQ, AL731684.1, HNRNPL, ENSG00000258504, EI24, UGT2B11-AS1, COA5, COPA, LINC00937, KIAA0232, ANGEL2, RPS20P29, CHMP1B, CCDC88C-DT, BLOC1S6, AMN1, KIF21B, ACADSB, ZNF23, NHSL1, RN7SKP175, MAP2K5, ENSG00000212978,
CTCF, RUNDC3A, OR7E14P, WDR12, GNAQ, POLR3D, ZSCAN5A, ATXN2, TFR2, ENSG00000275944, SLC51A, FBXO24, ENSG00000260156, ENSG00000215440, ENSG00000276116, ISCA2, BCRP2, CENPU, NPSR1-AS1, MSH5-SAPCD1, FXR1, MEX3D, GNA11, AC003991.1, DGCR8,
PPIH, DYNLT3, MRNIP-DT, AL359682.1, ENSG00000282950, TRIM11-AS1, BCAP31, LOC105371574, ENSG00000273171, ENSG00000181222, AC124276.1, IMP3, DEAF1, OLAH, AC020978.4, MRPS23, SLC38A2-AS1, BHLHE40-AS1, REL-DT, NME6, TGFBR2, DCBLD1, RNU6-599P, ST6GALNAC1, EPN1,
SLC44A3-AS1, CCDC192, DR1, C4BPA, DACT3-AS1, ENSG00000237701, HAGH, NSMCE4A, UBE3C, ENSG00000204422, AL118558.3, LINC02541, MARK3, ELAPOR2, BEND3, POGK, COPB1, FILIP1L, ENOPH1, ADRM1, NOL7, SNX8, GORASP1, ENSG00000242242, NDUFS4,
SLC29A3, TEAD1, ENSG00000184068, ADHFE1, AC004771.3, RB1CC1, ENSG00000255267, ZNF764, LINC02833, TATDN3, GPR137C, PLEKHO2, GTF2H2C, SQSTM1, MRLN, RAB11FIP3, RPS7P1, ARF3, IL1B, TFB1M, GPR19, CLU, ENSG00000218363, PSMD1, MRPS26,
ENSG00000227036, DYNLT2, ZNF90, AC114401.1, S100A14, OAS3, ENSG00000241907, ARHGEF7-AS2, TRIM29, RRP7BP, ENSG00000243583, LINC02609, CCT6A, PRODH2, HIVEP1, IQSEC1, SPATS2, RTEL1, ENSG00000243694, PPIAP68, ENSG00000259738, AC115618.1, SVOP, ARRB1, LSAMP,
POLR2J, PAK2, VANGL2, ECE2, SLC25A37, UROS, ENSG00000275646, ENSG00000236008, DPP9, DALRD3, ENSG00000239969, TJP2, ENSG00000273049, LINC02611, ADGRG3, ZNF581, LRSAM1, DIP2B, PDS5A, PPP4R3B-DT, SACK1H, TXNDC16, DNAJB12, MKRN2, MMD,
MCOLN1, SGK1, BSDC1, SERPINF2, AC122710.1, TMPRSS6, AC012291.2, THEM4, CNN3, VWCE, DUSP3, SLCO4A1, DDR1, TBC1D31, NPHS1, SLC4A11, ALDH3B1, GTF2H4, ATF7IP2, NR1H4, JARID2-AS1, SLC44A4, AL353708.3, CSTPP1, ACSM2A,
ENSG00000280028, ZNF614, ENSG00000230121, ENSG00000255552, FAM162A, PRH1, AC026785.3, CACYBP, SNHG3, BCAT1, ZBED4, PCCB, CYB5A, ENSG00000235494, ENSG00000231113, SLC52A3, ZNF529-AS1, FAM3B, ENSG00000260729, KRT18, FAM3C, USP45, NSL1, NKPD1, MEGF9,
ANKRD17-DT, DNAJC9-AS1, SSU72, ENSG00000260338, FAM228B, WDR45B, RIMOC1, CCDC83, MAPK1, RAB5A, SSB, HCG15, CAPN9-AS1, UBE2W, RDH10-AS1, ASCC1, VPS13C, MNT, AL358933.1, PRDX1, INSIG2, PALLD, LINC00562, GTF2E2, HEG1,
MYL6B, AC016700.3, ENSG00000230555, GPN2, UGCG, PPP1R37, WDR93, TRIP4, FCF1, RNU6-880P, AC004832.4, ENSG00000227175, RNU6-316P, NOL11, NFS1, SSC4D, ATP2B4, AJAP1, LEO1, ERLN, PDXDC2P, VPS13D, WSB1, GPRC5B, EZH2,
ENSG00000249740, UTS2B, DENND2B, PLEKHG4, SH3TC2-DT, ENSG00000213087, AL135902.2, HEXIM1, ZNF528-AS1, ENSG00000244301, MORC2, CARD10, SLC25A28, TET2, IRF2, AGAP1, APOBEC3C, AC145285.2, AL031274.1, POLB, RNU6-678P, THADA, CLIC1, CADPS2, GCNT2,
UBE2Q2P11, BNIP3L, MARS2, POLN, TGFBR1, RN7SKP119, AL078587.1, AKAIN1, PLAC9, PPA2, AL358472.4, CHILL1, NUDT6, GTF2B, RPL6, CBY1, PRKCZ, LIMA1, APPL2, TFIP11, ENSG00000272273, ENSG00000256098, HISLA, ARNT, ABHD8,
LOC101929408, DPY19L3, ADAM10, AMDHD1, PCAT19, CDCA2, NSMF, SFT2D3, ENSG00000230385, INTS12, POLDIP3, ENSG00000280607, EXOC3L4, WDHD1, UEVLD, COPS8-DT, RNVU1-28, AL133410.1, ENSG00000273189, TOR2A, ABLIM1, AC022146.2, CSNK2A2, ERBB3, AP1S1,
ENSG00000124224, PRH1-PRR4, RUFY1, WDR87, VPS37B, TMCO2, ATM, SLC4A8, H3-3B, EXOC6B, SERPINB6, FBXL18, CKAP5, AC020891.2, ACTL6B, SEC14L1, CLEC16A, ENSG00000253633, IER5L, LINC02387, GTF3A, WRAP53, LGALS2, LOC101927608, MRPL1,
LRBA, ENSG00000267740, CLIC4, ELOVL2, ERN1, ENSG00000267166, PPHLN1, ARHGEF17-AS1, LOC100652758, MIGA1, ENSG00000235354, LRCH3, NEU4, KCNS2, ZNF337-AS1, GGA2, ENSG00000244167, UQCRH, UPP1, ALDH9A1, SMAD3, FAABTP, ENSG00000213160, KLHL38, WWC2,
ENSG00000272894, NIPAL3, DECR2, LINC01962, VPS37A, GCC2, ASPH, ENSG00000267375, NUP54, PPP3R1, PHRF1, PET117, AC092675.2, IRF2BPL, ALG10B, LRRC43, MIR5588, BMERB1, MIOS, NDUFA9, CYP4F8, ZNF593, GLT8D2, PDXK, AC040914.1,
CARMIL2P1, CUL2, TTC39C-AS1, KANK4, CSRNP1, CEP120, TBX6, KAT14, EFL1, ENSG00000251680, SEC13, ENSG00000235010, MAP2K3, PTTG1IP, MRGBP, FOXA1, AP3B2, NECAB3, TNFRSF1A, PPP1R10, XPO6, COX18, G3BP1P1, MAPK13, ENSG00000237753,
WDR70, TRMT6, MAN1A2, NSFL1C, ENSG00000233203, AC018926.2, AC003102.1, MAPK14, GHDC, ATAD3A, HTR1A, AMPD2, IL20RA, HOXC9, RHOBTB3, FRAT2, ABCA17P, SCAP, AC136443.3, APOL2, RPL23AP21, ENSG00000280160, AP000944.1, AL136164.4, ENSG00000214265,
TCEA1, AKAP1-DT, UGP2, AC079305.1, HNRNPUL2-BSCL2, PPP1R1C, PLCH1, CRIM1, SH3BP1, EXOC3L1, DVL1, AEN, DYNLRB2, PRPSAP2, MGST1, RPP40, SLC12A1, CSE1L-DT, EPO, PCBP4, TMEM121, HSD17B7, AC091045.1, IL4R, ARSL,
H2AC20, SYNE1, ZNF621, NFKBIA, MB, SNCAIP-AS3, EXD3, GADD45A, ATF6, SMPDL3A, AL136115.1, BX284668.6, CFAP58-DT, CNTD1, JPT1, TAF7, ERF, TRIT1, LINC02453, HACL1, GNPTAB, EIF5A2, MRPL46, AC068724.1, DYNC1LI1,
ENSG00000273724, MVK, SRPX, ENSG00000280734, PATZ1, NUP43, SLC35C1, ZBTB7C, CDK5RAP2, NFE2L2, SYNJ2BP-COX16, GHRHR, AC007403.1, AC005921.2, WEE2-AS1, MDH1B, GNAL, CD86, ZIC2, AZGP1P2, ZSCAN30, WDR59, EIF3J, ENSG00000227540, ZNF426-DT,
MYO1B-AS1, ZNF827, PPM1J, TLN1, AREL1, DEK, LINC01098, PARP9, FGG, SPTLC1, MKLN1, RNF146, UBD, ENSG00000254601, TFF1, KAT2A, IST1, CALM3, AC009509.2, TSGA10, PPP6R1, SMYD2, FBXL6, CLDN14, AC126407.1,
FUT2, RPS29, PARP3, GEM, ERCC5, FAM91A1, GOLGA4, PIP4K2B, ENSG00000279883, TXNRD3, SCAMP5, AC090826.2, ICAM1, ENSG00000237945, HPCAL1, ULK4, ENSG00000271049, LOC105370969, SHC2, EMC7, SLC25A22, SETMAR, KYAT1, STEEP1, STARD10,
FABP5P3, VGF, TM9SF1, YJU2B, CD24, AC100830.3, HOXC10, ACSS1, COX6B1P6, ZNF786, NAALADL1, TEX30, EIF3J-DT, YAP1-DT, AGGF1, FBXO32, A2M, TCTN3, EFNA3, ITGB1BP2, SMARCC2, FZD5, MIR378D2HG, AC008537.4, GSE1,
SCRN2, BUD13-DT, ZNF286B, ENSG00000126861, TIGD1, SLC16A5, ACO1, TMEM14A, TMEM144, ENSG00000253047, ADRA1D, LOC100130612, LAMTOR3, AL627171.1, PLCXD2, PBX2, EXO5, DHRS12, ENSG00000259867, TOMM20L, H4C8, RNU6-563P, AC068987.2, MRS2, MSTO1,
YIPF1, ZNRF2, RNU6-810P, ABHD10, ENSG00000275559, TAFA2, RPL13, MAP4K3-DT, HSD17B1-AS1, RBPJ, SLC18B1, NDUFAF3, LAD1, NDUFB3, MANCR, KANSL1L, CCNI, TEAD2, CYP4F3, SLC20A1, ENSG00000270332, C1orf198, SEC23IP, LMCD1, SRSF9,
TRIM25, OSMR, LOC101928565, B3GNT2, LOC105371083, PRTG, UXS1, ENSG00000258077, PITHD1, MYCBP2-AS1, MAGOH-DT, SNX24, VDR, UPP2, TMCC3, NIT2, ENSG00000231856, METTL2A, KMT2E, TMEM79, PDE4DIP, GET4, AC114730.1, TBC1D2B, CTTNBP2,
TRIM2, ENSG00000254854, RAP1GDS1, CFAP221, AC005486.1, ENSG00000230710, ENSG00000272081, PHF8, BTAF1, ENSG00000254333, CD46, C4orf33, UBL3, PSMG3, NKIRAS1, ENSG00000226314, ZNF843, JADE3, LRRC23, ALS2, NUDCD2, RIOX1, ARHGAP25, SRARP, FTL,
KDM2B, ENSG00000282988, ZNF212, ENSG00000232212, ZNF451, FOXA3, INO80C, SLC66A3, MIPOL1, SORD2P, PDK4, THYN1, AC015845.2, PPP1R8, DSCR9, EPM2A, ENSG00000228043, FAM149DP, AP5M1, ENSG00000236168, ENSG00000258677, ENSG00000271991, BOD1L1, TFE3, SIPA1L1-AS1,
FBXL17, ATF6-DT, ENSG00000258897, BLOC1S4, CXCL2, COL4A5, ENSG00000237301, TMPRSS3, GPSM2, MCF2L, DTD2, NGRN, MCM8, ANKRD12, ENSG00000267140, DCUN1D3, ENSG00000265028, ATXN7L3, TOMM5, UTP15, ESAM, SNHG4, ANKRD50, MSH5, ENSG00000223725,
ENSG00000245910, POLR3G, MINDY2-DT, IFT43, RAB5IF, ENSG00000261459, MASP1, RPL36A, ENSG00000259235, DCDC1, FTSJ1, RUFY4, PSMB4, ENSG00000267852, AC087752.3, RNU6-1025P, PFDN5, ARHGEF2, DNAJC8, RAET1K, C4orf36, CREBZF, MYC, ENSG00000224366, RNU2-63P,
KLHL25, AC008686.1, SACM1L, FAM217B, MYOCOS, CCNF, RNA5SP353, SNORD46, CAMK2D, FKBP2, AL354811.1, PXMP2, AL353622.2, MON2-AS1, ZNF318, ENSG00000197536, IFI6, OLFM3, SOCS2, MRNIP, CRYM, CHMP5, CYRIA, HDDC3, CEP131,
MRPS14, MRPL40, TSPAN19, STAT5B, PRLR, AC026780.2, KLF11, RNU6-874P, MAPKAPK5, VPS33A, POU6F2, NCMAP, LINC01140, BRD2, VGLL4, PELO, THOC5, NRBP1, UBAC1, FUT6, PLEKHM3, MIR514B, UBE2O, ENSG00000245552, PCOLCE,
ENSG00000279663, ADARB1, ZNF426, AL135999.3, MAML3, AADAT, QPCT, PER2, CASK, RPS2P46, AC026471.4, RAB11A, ZFP30, DLL3, ENSG00000225880, GAS2L3, CRYGC, NDUFB9, OBSCN, MYADM, IGSF23, TLE4, TRAPPC10, PPP4R4, DENND1B,
AL132712.1, MARCKSL1, SZRD1, DPM2, NFATC3, GLUD1, SOX2-OT, HCP5, AC009812.1, TMEM135, NRIP1, SMCO4, CRYBB2P1, ATP6V0A2, MLLT1, SLC22A10, BICRAL, APOF, SNORD101, SAPCD1, BRF2, FBXO2, RNF44, BACE1, ZBTB42,
ENOSF1, CCT4, C2orf15, LINC02175, IFT54, B4GAT1, AC074286.1, NOL10, SSTR5, LINC01876, AL136376.1, AC116036.2, ALCAM, C8orf82, H1-2, HYAL2, CERS6, EFCAB13, PPCDC, FUT5, POLG-DT, BEST1, ZZZ3, PLOD2, ENSG00000255292,
SEPHS1, CCL26, SPTLC1P1, CHRNA4, LOC102724087, DLC1, RPS20, CDK5RAP3, PGAP1, CEPT1, HDAC2, HPS1, LINC02093, RPL21P42, MCM4, CPEB2-DT, DNAJC19, VEZT, LOC105372143, ATP11B, FOSL2, LOC101927468, TMEM86B, AC022511.1, HROB,
ENSG00000243225, MAOA, ENSG00000226239, FAM86C1P, NDUFA5, SRSF6, LINC02275, ACOT6, SKIDA1, ZNF460, DTYMK, RNF24, ENSG00000282870, SPG21, ZNF251, MRPL53, CAMLG, GPR17, PARP14, HAUS5, INHBE, ADAMTSL2, GRB14, ENSG00000272869, TMEM123-DT,
DNAAF3, TXNDC15, FOS, MEAK7, ZNF767P, SLC7A2, MCTS2, CLDN4, CRKL, ITGB7, ZNF22, MGAT1, ENSG00000251614, ENSG00000265799, ECPAS, RNF43, TSPAN5, CD8A, GPD1, PICALM, YAF2, RNF2, CENPB, FAM53B, SNX18,
LOC101928881, DHCR24, PPP1R9B, ZNF408, AP005137.2, LOC124900275, MTARC2, H2AC15, SDAD1, NKX2-1, RNU5A-8P, AC007780.1, RPE, PRIM2, ENSG00000259251, DDX11L5, DSP, MEST, PEX14, ZNF169, IGSF10, AC068675.1, AC013394.1, ENSG00000267280, WASHC2C,
NOC4L, PTBP1, RNU6-287P, FOXRED1, MDP1, ACSL6-AS1, AC025259.1, POLQ, CDK9, SEMA3B, RPL36A-HNRNPH2, DGAT2, CHST9, MTLN, SUPT4H1, CENPA, MRFAP1, UBFD1, ENSG00000233483, MRRF, KDM1B, PEBP1, MAPKAPK3, SHROOM4, AL513320.1,
ZNF503, XKR4-AS1, HMG20B, KRT8, ENSG00000279021, PARD3, ENSG00000213486, NFE2L1, TP53I3, PXT1, RMND1, DNAJC12, LRIG3-DT, CARHSP1-DT, AL139383.1, UBQLN1, CCT2, ENSG00000261094, RPS12, RFX4, ATP1A1-AS1, ENSG00000116957, PAQR9, ESYT1, USP37,
CCNG2, MIS18A-AS1, SYAP1, ENSG00000231170, PRMT5, SLC22A9, NDEL1, ZNF248, IKZF5, KIF21A, PDGFRB, TMEM219, ENSG00000267002, SOX18, MRPS24, KDM5A, AL356753.1, VCPKMT, ENSG00000283553, GGT5, MGAT4A, BCAS4, YTHDC2, PPP1R3B, CANX,
BRME1, EIF2B4, CNOT10, PIK3C2A, ATAD2, AC108134.2, RBM47, RRS1-DT, SERPINA3, ENSG00000269516, RBM27-POU4F3, DHX15, LOC105377134, APOB, PRKDC, ENSG00000260669, BRWD1, NEAT1, RNU6-728P, IPO11, LYRM4-AS1, MFN1, SLC30A1, AP000350.5, ADM,
UBR5, MAMDC2, MIR3944, ZNRF3, TPMT, UBE2Q2P1, TPPP, MIR4716, CPS1-IT1, ENSG00000233672, ENSG00000272645, WTAP, H4C5, RFC1, ENSG00000235822, TMEM179, SLC38A11, SIRT6, CETN3, GATC, RBM24, S1PR2, SAA4, LSM11, PTCH1,
ALDH3A1, TCF7, NCBP2AS2, ENSG00000237166, VIRMA, TRAF7, ENSG00000260375, MIR1915, TCP11L1, AC083843.2, MLXIP, FHL1P1, PRPSAP1, SNX10, SPAG16, HCG20, ENPP3, TMEM132A, AQP9, FURIN, ENSG00000230201, PIN4, CELF3, S1PR5, MEF2A,
FAAH, PEX3, CAPRIN1, ZNF221, NFKBIL1, ENSG00000258474, BRCA1, LARP1B, AC064807.3, ENSG00000236603, ZFHX2, GATA4, WNT10A, REXO4, AMACR, NOM1, DDIT4-AS1, FUBP1, ENSG00000261427, AL928921.1, TRPM4, PLEKHA8P1, ENC1, NUP50, RPA3,
CAMK2N1, AC010997.3, ZNF205, PTAFR, PRDM10, EBNA1BP2, AC005280.1, UMPS, GSDMD, PWWP2B, PTPRA, SLC3A2, RPL24, RFT1, IARS1, ENSG00000248461, SNX25, GEMIN5, TLK2, AC012506.2, ENSG00000272677, AC134772.1, KCNIP1-AS1, FBXO7, GPD1L,
RFK, BIN1, BORCS8, CMTM3, ZNF358, ENSG00000277653, ST6GAL1, ZCWPW1, NELFA, CPLX3, RASIP1, CHCHD1, ENSG00000253330, TRMT1, ENSG00000259349, IL6-AS1, LAMC1, ZG16B, ADAMTS17, TMTC4, AK6, CDC42SE1, TMX3, ENSG00000273269, AP002761.2,
IFT38, CLDN1, XKR9, MRPS17, TMEM14C, LOH12CR2, USP7, PLXNB1, CCDC34, CD37, ENSG00000236751, C2CD5, FMC1, WDR90, ANKRD17, MEPCE, CABIN1, CLIP1, MGAT4B, MZB1, FBXL5, RPL18P11, CCDC177, MRPS31, LOC102724877,
ANKRD34C-AS1, TENT5A, LOC124903567, TLE1-DT, NPC2, CUL9, RPL26L1, CBLN3, ATP5F1E, ENSG00000279886, SGO2, STXBP1, USP54, FAHD2A, RNASEH1-DT, SNORD55, SEC61A1, TMED2, LGR4, UBC, HIC2, TSC22D1, ENSG00000237490, SLC25A36, DPY30,
H3C10, GHITM, AC114956.1, PITX3, COX7A2L, ENSG00000236352, NAA30, DRC4, KITLG, MRPS6, PBRM1, KAT6A, ENSG00000279613, ENSG00000235944, CCT7, THPO, MIR3189, SEMA6A, PCED1A, SYT1, ENSG00000237831, BCL9, ALG1, ZBED1, ENSG00000249472,
RPS6KC1, CDC14A, BAHCC1, RMRP, MSL1, PRDM6, POU2F2, RSPH14, PXN-AS1, FAM47E-STBD1, LINC01426, NEK4, SRSF3, ADAM17, PFDN1, C1RL, OSGIN1, GABARAPL1, ENSG00000238221, VN1R13P, SPECC1, AC012368.1, MIR5707, SMARCD1, SLC33A2,
TBL1XR1, SURF4, RAB11FIP4, GLYATL1, PDX1, PHTF2, ENSG00000267751, AC084346.1, EPHB3, LINC02739, CSE1L, TBL1X, VPS28, LIN28B, CASP9, GPT2, AP1AR, ENSG00000223398, PAQR7, CNBD2, CATSPERD, RTEL1-TNFRSF6B, ZNF709, STX3, KLHL18,
ENSG00000233008, ITPR2, MED9, ZNF503-AS2, ENSG00000196295, PEAK3, DDX19B, ACE2, ENSG00000224311, AC073655.1, KATNIP, ENSG00000262583, MRPS18A, DSTN, TUBB4B, UTRN, RBM15B, TRIB1, SARAF, SRC, ENSG00000258539, HDAC4, INTS6, SLC37A4, LGMN,
CDC25C, ALPL, TSPAN13, PEDS1, ENSG00000228288, NRAD1, TTTY14, FAM171A2, FOXN3-AS1, ACIN1, FBXO15, C5orf63, HELB, HASPIN, SLCO1A2, LAX1, SHFL, ENSG00000275674, RPS27L, AC128709.1, VSIG10, PNRC1-DT, PARP1, SHISA8, ENSG00000266973,
FZD1, MIR4317, B4GALT4, RHOF, CISH, LOC124903629, RRP1B, DAG1, H1-9P, RPIA, PRICKLE3, PSPC1, RNU7-160P, AC015917.2, ENSG00000230185, TSEN54, LTBR, FAM169A, TMEFF1, TP53INP1, DFFA, AGK, ALG10, UBXN6, RPS2,
ZNF18, AC005256.1, CPSF6, PHF19, ZMIZ1, BRCA2, ZDHHC21, PRKCH, CDK2AP1, METAP1D, TUBGCP5, ENSG00000256861, ELF3, MIR1915HG, SFTPC, DIS3L2, IFT74, SYN1, PSME3, ENSG00000224786, CFAP157, TMEM179B, TMPRSS5, CFAP97P1, DRAXIN,
PTTG1, MICOS10, CDKN1B, UQCC6, ZDHHC3, PAFAH1B3, WIZ, TMEM50B, PSD4, SMIM24, MPG, CEL, SV2B, YTHDC1, ENSG00000237494, TTC19, TXLNG, ENSG00000230695, ENTR1, SNORD59A, MOGAT3, USP24, GGT6, USP3-AS1, RCHY1,
HELQ, MIR2113HG, ENSG00000255517, SPEN, CYP8B1, AKR1C1, FIBP, SYNRG, NELFCD, RN7SL850P, ADGRF3, HIKESHIP2, ENSG00000187534, LOC124904242, DHRS3, TNFSF10, C8orf33, RNA5SP40, SNU13, ACSL3, STAT6, BCR, ZNF649, DBF4B, SEPTIN10,
MIR3131, EFHB, CFDP1, KDM2A, MAP3K11, HSD52, TMEM64, SEPTIN7, NAV2, ENSG00000267416, CHURC1-FNTB, PRRG2, KCTD18, LHFPL4, ENSG00000278050, RHEX, AL590787.1, MX1, SLX9, TXLNA, CASKIN1, C21orf91, DENND1A, CBFA2T2, AC008434.1,
AKR1D1, UNC50, BRD3, DNAJC7, TRIM46, TSEN15, GEMIN6, SLC2A1-DT, TOR1AIP1, TVP23A, SCCPDH, KIAA1614, MIMS2, AL390195.1, ABCC4, LRRC27, IGFBP1, IGDCC3, C12orf57, MIR5189, AC006116.5, SRRM1, MAGI1-IT1, FSCN1, ENSG00000278144,
PSMA7, ENSG00000227946, SNAPC5, FGFRL1, ZNF106, ZMIZ1-AS1, ATXN2L, YWHAEP7, CLUH, IRAK2, INAVA, FDFT1, BAP1, SNORD118, ENSG00000237836, MRGPRX4, TOMM6, EPRS1, ENSG00000276470, ABCA4, NDUFC2-KCTD14, ENSG00000176124, KIZ, YPEL3-DT, ENSG00000242154,
MRPL11, ELF1, SLC25A45, BMI1, RAPGEF1, PKLR, THSD4, MIR325HG, ZNF521, ITGA6, CAPS2, ENSG00000213228, DCLRE1C, ZBTB33, BTBD19, GADD45B, SIX2, TCEANC, AKAP10, ARPC3, GNPTG, ENSG00000265888, ZNF703, AL596094.1, USB1,
ZNF639, RAB26, FGF18, CSAD, ENSG00000259774, CD74, ZNF28, LTBP3, H2BC5, NUF2, RPL37, AC104187.1, ATPAF2, LINC01038, C19orf53, ENSG00000282827, MLPH, FAM13C, ENSG00000243280, SLC52A2, ENSG00000247324, CSPG4, ANXA2R-AS1, RP9P, OTUB2,
TIMM50, RPP14, ACACB, ITGA1, PTPRS, AMDHD2, SLC25A3, NAA60, ADAP2, ABITRAM, FBXO6, ZSCAN23, TEX10, RGR, ZSCAN22, AC017083.1, ECM1P1, ATP6V0A1, LINC02243, P2RY8, CDK19, ABCC10, USP3, SLCO4A1-AS1, CXCL17,
WWC1, PSMB2, TSPYL4, ENSG00000224418, RNF216, RN7SL788P, LINC01089, CCDC138, VPS37D, MCM7, RNF38, ABHD12, SUN3, SLC35F5, CAMTA2, CNIH4, KIDINS220, LINC01770, CALM2, PXK, UBA5, TRIR, AC026803.2, LOC105371773, LOC101929609,
MYO9A, POLR2J4, BAG6, ZCCHC7, ZNF148, FBH1, ENSG00000223813, KIF18A, SLC45A4, LOC102724023, TNFRSF10C, VMAC, CEP78, LUC7L3, AL360012.1, ENSG00000234997, LINC02251, MYH7, ABCC3, CLDN11, PROSER2-AS1, MIR4672, PUS10, SPA17, ACY3,
MAFA, TSLIG3C, N4BP2, ENSG00000224916, AC118755.1, PTMA, ENSG00000186301, MAP4K4, CEP57, ERCC1, PLXDC1, COX11, TPST1, RNF10, POLD3, SYNGR2, RGS14, HBP1, ENSG00000272752, ENSG00000275634, TTC1, SEL1L3, AGL, RNF144B, HUS1,
MIR7973-1, PCGF5, HTT, CD99, MIR4449, CHD9NB, GASK1B-AS1, HIF1A, VAC14, ANKMY1, CATSPER2P1, TKFC, PPP1R16A, ALG5, NECTIN3, HNRNPD, PCID2, ENSG00000270512, DMTF1, SH3BP4, IGFLR1, PEG10, ENSG00000228903, DMTF1-AS1, CASTOR2,
CADM1, NOS3, LOXL2, LOC124903667, SNX3, ENSG00000248717, ANKRA2, ZNF346, PPP1R3E, PDGFC, YPEL3, LINC01767, ZNF219, SAP30-DT, CCDC127, ENSG00000283635, ENSG00000250247, PRMT5-DT, KCNQ1OT1, UBR2, AKAP1, OTUD4, RNU7-195P, LINC01820, LHFPL5,
KNTC1, ZNF19, TECTB, MYO7A, RRS1, AC007991.3, PHGDH, SPON2, KRTAP3-1, GBX2, ENSG00000256966, SLC30A5, HIF1AN, CDON, PCDHGB7, AGPS-DT, PSMF1, LINC00261, SLC25A12, MKRN3, AC004241.4, MED15P9, ENSG00000151327, PMS2P3, ARID5A,
FEZF1, RAB3D, ENSG00000258186, CBFB, PLEKHF2, LRP12, MRPL38, SETD3, MYOM3, ZNF438, KLHDC8B, ESYT3, LINC00870, TAFA5, MIR4515, VRK1, THRAP3, SEC23A, SEPTIN7P1, C5orf15, RSRC1, SIK2, RHOT1, ATRN, PDPR2P,
SCN9A, POLR2E, CST9, RBMX, HDAC4-AS1, NUDT13, AP002360.2, ADGRG6, ATP5MC2, FKBP1A, NCBP3, B4GALT5, CXCL8, ENSG00000260213, ANKRD2, TSR2, FGFR1, UBE2G2, BATF, PPP2R2A, AC090607.5, DNMT3B, IL18R1, SUMF2, MIR924HG,
PAQR9-AS1, SMARCAD1, CHD9, ABL1, AC103843.1, H3C12, SEC61G, EXTL3, ECI2-DT, AC019080.5, TIMM13, FITM2, RNU12, C19orf47, SLC6A12, FAM174A, NISCH, LOC124900538, SCAI, CYP4F12, KRTCAP2, NREP, ENSG00000140650, IQCC, AC009133.4,
FAM13A, ANKRD13D, SLC35A3, TNFRSF10D, ENSG00000280364, TLR3, MAST2, LINC00485, BAIAP2-DT, KNL1, DPH1, DISP1, LINC-PINT, NATD1, H2AC7, BCAM, STX16, FTH1, FBXO34, ENSG00000213946, ETFBKMT, ATG12, UGT2B11, ENSG00000257763, AC005828.4,
UNC79, ENSG00000262801, RASSF3-AS1, ENSG00000235200, TXNIP, UQCC4, SOX13, ENSG00000228839, ZNF69, CNNM3, HSD17B14, ECI1, BIRC6, MAGOHB, STIM2, LINC00662, PRO1804, AC008875.1, PLIN5, VTRNA1-2, ENSG00000223117, KIF9, SKIC8, HEXIM2-AS2, HNRNPDL,
AL513211.1, CASD1, RPF2, SCTR-AS1, RNU5B-1, ENSG00000259409, ZNF747-DT, PPARA, TTC39C, H2BC21, ENSG00000235308, ENSG00000273184, SAR1A, ENSG00000227406, FAM131A, TAF8, RANBP3, RBMS1, FHIT, MYO18A, COMMD4, TIPIN, ENSG00000257327, ZNF510, ADAR,
RMND5A, AC096920.1, MIR4435-2HG, WDR37, TMEM242, AARS1, PLEKHA3, TRNAU1AP, ANKEF1, ENSG00000228791, HSPA6, ACE2-DT, CCNC, CD274, MLF2, ADNP, SLC9A3-OT1, FOXJ3, HCG9, ZNF281, TAF3, WDR19, ENSG00000278013, EIF4A2, FRG1HP,
ENSG00000245750, RN7SL736P, RUFY3, LINC01547, VARS1, SLC25A10, FAM187A, CRELD2, MED24, ENSG00000229167, DNAJC11, HSD17B11, FGL1, ARPC5L, RCAN3, EPHA1, CHD8, SAAL1, RNVU1-24, RNU7-94P, KNSTRN, RAD9A, ATAD1, ENSG00000243832, ELOVL5,
AC090229.1, BMF, WASHC2A, AC093072.1, MCCC2, HAMP, ACOT2, SPACA6, CTR9, BACC1, ALAD, ENSG00000260430, AL049536.1, MDC1, RNF145, MRPS25, AC025165.4, ZDHHC18, STAT3, ENSG00000240063, LINC03016, RYK, TRAV2, BTBD18, AC019197.1,
CHST15, SLIRP, ANP32A, AL031118.1, ENSG00000228201, CCDC57, DGKD, NUP205, RRM2, NRDE2, BCDIN3D-AS1, APOBEC3D, PPP6R3, AGT, NR3C1, AC002128.2, PPARGC1A, DHX57, SLC5A9, C1D, BTBD10, AC073263.2, DTX2, HSPD1, ENSG00000235501,
AL117335.1, ACTB, FAIM, KIF12, ADAMTSL5, WDR86-AS1, ENSG00000176654, AC104461.1, AC020910.2, ATAT1, CRIP1, MSANTD2-AS1, DNLZ, AC007663.3, NT5E, SESTD1, LAPTM4A, POLG, GCLC, MTCO3P47, CCPG1, PTPRH, ALMS1P1, ARFGAP3, AL356441.1,
LINC01565, SDHC, CYP27A1, RETSAT, AC013762.1, GNG4, TARS3, FCGRT, MIR4522, CNST, AL121906.1, BANF1, NPLOC4, ENSG00000225365, PLA2G4E, NDUFB6, NOL12, CFAP61, HUWE1, U2SURP, MSANTD4, SCIRT, CPNE3, PDPR, ONECUT2,
RPL12, POLD4, GPR37L1, TATDN1, CST3, BLTP3B-DT, LINC02762, ZCCHC4, NXN, LOC101927993, HOTAIRM1, ENSG00000178636, ENSG00000250061, AL360268.1, ZNF473, ENSG00000231188, BPTF, PSMD6, SLC19A3, ABALON, ENSG00000267036, FAM66C, RNU6-883P, FBXL9P, MIR193BHG,
AMBRA1, EDRF1-DT, DISC1, FAM110C, AL121759.2, ENSG00000265758, CMTR1, CTTNBP2NL, CANT1, ABI2, SAP30, NCR3LG1, NBEAL1, STARD3, SNORD13, HCN1, KHDRBS3, SNORD26, STIMATE-MUSTN1, LINC00667, ITGA3, HDAC5, ISL2, SBNO2, CDADC1,
TSHZ2, CEMP1, ENSG00000250244, RGMB, SURF2, ADCY6-DT, ZNF486, FNDC3A, EMSY-DT, ITSN1, SLC22A7, SLC39A1, UCHL5, NDUFAB1, PROCA1, ABHD14B, CDC50A, ALOX12B, FBXW2, SOX5, PDHB, ENTREP3, ABCG1, RRAS2, GTPBP2,
CPNE8, BLOC1S1, LOC124903574, AC020765.2, ZNF646, CFAP74, BZW1-AS1, HNRNPM, CSF3, TM6SF2, AC131009.2, ENSG00000231643, SOCS4, PLEKHB1, EDDM13, CHD3, AL139230.1, NT5DC3, KDM3A, ENAH, TUBA1C, NLRC5, ZNRF1, BROX, TERLR1,
LINC01843, HGD, SATB2, ENSG00000269307, ENSG00000279063, MEI1, BAG1, NPPB, RBSN, DIP2C-AS1, MIR4521, SLC31A2, LIMD1, IL5, GRAMD2B, IVD, PPFIBP2, LINC02537, ENSG00000204860, GPT, PLLP, AC090206.1, LRRC37A3, CPT2, PPP1R16B,
SEC1P, LOC124900399, ENSG00000237655, ENSG00000256925, AC005540.1, AIG1, MPST, ASAH1, SUSD6, ENSG00000272721, RPS27, INF2, LOC100996660, HRGP1, OSBPL6, ENSG00000277830, WFDC1, RPL8, ENSG00000237154, CFAP97, ENSG00000280171, PWP1, RGS20, DHX32, MIR5696,
ENSG00000236542, SETD9, STMN1, NAMPT, ANKHD1, ENSG00000224897, ASTN2, KLHL28, RAB11FIP5, RNU6-1195P, LRIG1, LRIF1, SPAG4, ZBTB38, SNORD3J, CALB1, RPL15, CCDC97, SNHG1, NLE1, LOC105369885, RND3, RPL36AL, COPB2-DT, GZF1
